amnion epithelial cell, placenta full term
Homo sapiens, Human Reference Atlas ASCT+B tables

Located in: amniotic ectoderm
Organ: placenta full term
References: doi:10.1016/j.jim.2003.03.001; doi:10.1053/plac.2000.0559; doi:10.1095/biolreprod.106.055244; doi:10.1016/j.jri.2009.02.007; doi:10.1371/journal.pone.0146082

Gene markers (3):
KRT7, POU5F1, SOX2
